# mitotic chromosome condensation (GO:0007076)

Organism: Mus musculus
Source: miEAA, GO Annotations indirect mature

microRNAs (18):
- mmu-miR-10a-5p
- mmu-miR-10b-5p
- mmu-miR-1195
- mmu-miR-1199-5p
- mmu-miR-124-3p
- mmu-miR-126a-5p
- mmu-miR-139-5p
- mmu-miR-1839-5p
- mmu-miR-298-5p
- mmu-miR-3082-5p
- mmu-miR-3089-5p
- mmu-miR-339-5p
- mmu-miR-5135
- mmu-miR-665-3p
- mmu-miR-709
- mmu-miR-759
- mmu-miR-804
- mmu-miR-9-5p
